Organism: Sus scrofa
Source: Gene Ontology annotations
Aspect: biological process
Evidence codes: IBA biological aspect of ancestor; IEA electronic annotation

Genes annotated directly (3):
- DENND6A (DENN domain containing 6A): involved in, IBA; IEA
- PTPRU (protein tyrosine phosphatase receptor type U): involved in, IEA
- SMAD7 (SMAD family member 7): involved in, IEA

GO term: positive regulation of cell-cell adhesion mediated by cadherin
Any process that activates or increases the frequency, rate or extent of cell-cell adhesion mediated by cadherin.
Identifier: GO:2000049
Parent terms: is a positive regulation of cell-cell adhesion; is a regulation of cell-cell adhesion mediated by cadherin
Regulates: positively regulates cell-cell adhesion mediated by cadherin
